ARL4A
Homo sapiens, miEAA, miRTarBase mature

microRNAs (2):
- hsa-miR-26b-5p
- hsa-miR-382-5p
